Gene set: PMC2374711__F5
Species: Homo sapiens
Database: Harmonizome dataset PFOCR Pathway Figure Associations 2023
Description: Proposed model of APL pathogenesis induced by PML-RARA (Pathway Figure Optical Character Recognition, )
Study: PMC2374711
Link: https://pfocr.wikipathways.org/figures/PMC2374711__F5.html
Set type: pathway

Genes (30):
ACTL6A ARID5B ATF1 BCL6 BCOR CHD9 EGR1 EGR2 ETV4 FOS FOXO1 LEF1 MYBL2 MYCN NFYA NFYC PML RARA RORA RUNX1 RXRA SMAD7 SND1 SPIB STAT4
STAT5B TCERG1 TCF7 UBTF USF1
